Disease: acute myocardial infarction
Species: Mus musculus
Database: Alliance of Genome Resources disease annotations
Identifier: DOID:9408
Parent terms: is a myocardial infarction
Evidence codes: IEA electronic annotation

Associated genes (44):
- Il10 (interleukin 10): marker via orthology, IEA based on Il10 (Rno)
- Gp6 (glycoprotein 6 platelet): implicated via orthology, IEA based on GP6 (Hsa)
- Tbx1 (T-box 1): marker via orthology, IEA based on Tbx1 (Rno)
- Bax (BCL2-associated X protein): marker via orthology, IEA based on Bax (Rno)
- Casp3 (caspase 3): marker via orthology, IEA based on Casp3 (Rno)
- Tnf (tumor necrosis factor): marker via orthology, IEA based on Tnf (Rno)
- Dsc2 (desmocollin 2): marker via orthology, IEA based on Dsc2 (Rno)
- Cacng4 (calcium channel, voltage-dependent, gamma subunit 4): marker via orthology, IEA based on CACNG4 (Hsa)
- Ifngr2 (interferon gamma receptor 2): implicated via orthology, IEA based on IFNGR2 (Hsa)
- Itgam (integrin alpha M): marker via orthology, IEA based on ITGAM (Hsa)
- Gata5 (GATA binding protein 5): implicated via orthology, IEA based on GATA5 (Hsa)
- C3 (complement component 3): marker via orthology, IEA based on C3 (Hsa)
- Mir146 (microRNA 146): marker via orthology, IEA based on MIR146A (Hsa)
- Kif6 (kinesin family member 6): implicated via orthology, IEA based on KIF6 (Hsa)
- Fos (Fos proto-oncogene, AP-1 transcription factor subunit): marker via orthology, IEA based on Fos (Rno)
- Ppbp (pro-platelet basic protein): marker via orthology, IEA based on Ppbp (Rno)
- Gpx3 (glutathione peroxidase 3): marker via orthology, IEA based on GPX3 (Hsa)
- Rora (RAR-related orphan receptor alpha): marker via orthology, IEA based on RORA (Hsa)
- Plcg1 (phospholipase C, gamma 1): marker via orthology, IEA based on Plcg1 (Rno)
- Il4 (interleukin 4): marker via orthology, IEA based on Il4 (Rno)
- Map1lc3a (microtubule-associated protein 1 light chain 3 alpha): marker via orthology, IEA based on Map1lc3a (Rno)
- Casp7 (caspase 7): marker via orthology, IEA based on Casp7 (Rno)
- Il1b (interleukin 1 beta): marker via orthology, IEA based on Il1b (Rno)
- Dram1 (DNA-damage regulated autophagy modulator 1): implicated via orthology, IEA based on DRAM1 (Hsa) | marker via orthology, IEA based on Dram1 (Rno)
- Rit2 (Ras-like without CAAX 2): marker via orthology, IEA based on Rit2 (Rno)
- Il1rl1 (interleukin 1 receptor-like 1): marker via orthology, IEA based on Il1rl1 (Rno)
- Pten (phosphatase and tensin homolog): marker via orthology, IEA based on PTEN (Hsa), Pten (Rno)
- Il33 (interleukin 33): marker via orthology, IEA based on Il33 (Rno)
- Rhoa (ras homolog family member A): marker via orthology, IEA based on Rhoa (Rno)
- Zeb1 (zinc finger E-box binding homeobox 1): marker via orthology, IEA based on Zeb1 (Rno)
- Sqstm1 (sequestosome 1): marker via orthology, IEA based on Sqstm1 (Rno)
- Ifng (interferon gamma): marker via orthology, IEA based on Ifng (Rno)
- Arhgap17 (Rho GTPase activating protein 17): marker via orthology, IEA based on Arhgap17 (Rno)
- Il6 (interleukin 6): marker via orthology, IEA based on Il6 (Rno)
- Ndufb5 (NADH:ubiquinone oxidoreductase subunit B5): marker via orthology, IEA based on Ndufb5 (Rno)
- Ikbkg (inhibitor of kappaB kinase gamma): marker via orthology, IEA based on Ikbkg (Rno)
- Il17a (interleukin 17A): marker via orthology, IEA based on Il17a (Rno)
- Mir126a (microRNA 126a): marker via orthology, IEA based on MIR126 (Hsa)
- Serping1 (serine (or cysteine) peptidase inhibitor, clade G, member 1): marker via orthology, IEA based on SERPING1 (Hsa), Serping1 (Rno)
- mt-Co2 (cytochrome c oxidase II, mitochondrial): marker via orthology, IEA based on Mt-co2 (Rno)
- Gsk3b (glycogen synthase kinase 3 beta): marker via orthology, IEA based on Gsk3b (Rno)
- Sdhb (succinate dehydrogenase complex, subunit B, iron sulfur (Ip)): marker via orthology, IEA based on Sdhb (Rno)
- Mir155 (microRNA 155): marker via orthology, IEA based on MIR155 (Hsa)
- Pf4 (platelet factor 4): marker via orthology, IEA based on Pf4 (Rno)
